Organism: Homo sapiens
Source: Enrichr library lncHUB lncRNA Co-Expression
Set type: genes whose expression correlates most with the named gene across public RNA-seq samples
Resource: https://amp.pharm.mssm.edu/lnchub/

Genes (99):
LARP4, TMF1, STT3B, CD302, STIMATE, EDEM1, STK10, DDI2, GPC3, DAPK1, ATP9B, PAN2, RTKN2, USF3, ASIC5, TAMM41, SPAM1, FYCO1, ZNF808, LIMD1, RHOA, ACOXL, RAF1, RNF128, USP4,
IL6R, PM20D1, SFTPA1, BTBD9, RAPH1, SMAD5, ZNF619, PKD2L2, ZNF91, MKRN2, SETD2, RHOBTB2, ZBTB34, TMEM161B, USP19, CAPN7, ZNF717, AFF4, PPARG, TAF1L, SNX30, ANKRD28, EVI5, FBXW2, UNC13B,
EPG5, RAD54L2, SCO1, BLTP3A, AGER, DLC1, SFTPA2, BTD, BRAF, DCAF1, MLH1, MRGPRX1, DET1, ZNF66, IQCM, ZC3H7A, SLC43A3, PTPRJ, FNIP1, ZKSCAN3, GANC, SFTPC, FBXO38, FBXO7, ZNF852,
ANKRD61, NGLY1, PDE3B, ANKS1A, PBRM1, NUDT13, CCSER1, MBNL3, SFTPB, FSCB, RNF123, ZNF407, RALGAPA2, SECISBP2, GOLGA4, ACOX1, RPS6KA3, HEMK1, ZNF654, TEX47, SFTPD, SPG11, ARRB1, SETDB2

Gene set: LIMD1-AS1
